Relations of Homo sapiens HAS3 in curated interaction databases, through Pathway Commons

HAS3 interacts with APOL3 (IntAct/BioGRID) [PMID 32296183]; BSCL2 (BioGRID) [PMID 33961781]; C14orf180 (IntAct/BioGRID) [PMID 32296183]; CMTM7 (IntAct/BioGRID) [PMID 32296183]; HAS1 (IntAct) [PMID 25795779]; HAS2 (IntAct/BioGRID) [PMID 20507985, 25795779]; LHFPL5 (IntAct/BioGRID) [PMID 32296183]; PLP1 (IntAct/BioGRID) [PMID 32296183]; SPPL2B (BioGRID) [PMID 33961781]; SYNGR1 (IntAct/BioGRID) [PMID 32296183]; SYP (BioGRID) [PMID 33961781]; TOP3B (BioGRID) [PMID 35748872]; TPM2 (IntAct/BioGRID) [PMID 28514442].
HAS3 is in a complex with HAS2 (CORUM) [PMID 25795779].